MP_LYMPH_NODE_HYPERPLASIA
Mus musculus, MSigDB 2026.2.Mm, Mammalian Phenotype Ontology

increase in the number of normal cells in normal arrangement in the lymph nodes, typically resulting in increased size

Exact source: MP:0008102

Members (30):
Bhlhe40, Birc3, Card11, Cdkn1a, Cdkn2b, Cish, Ctsl, Dennd1b, Fas, Ikzf1, Il2, Il6st, Irf2, Itgal, Lgals9, Mark2, Nfatc2, Pdcd1lg2, Pik3cd, Pld4, Prkdc, Pten, Ptpn2, Ptprc, Spta1,
Tank, Tnip1, Traf3ip2, Zbtb46, Zfp14
